Organism: Homo sapiens
Source: Harmonizome dataset HPA Tissue Gene Expression Profiles
Set type: tissue
Association: gene-tissue associations by differential expression of gene across tissues
Measurement: gene expression by RNA-seq

High expression (2268):
ZNF114, MAGT1, GOLGA8J, MTCH1, FUBP3, RNF170, HIRA, WWOX, KCTD18, TG, TXNL1, SLC4A5, TMEM267, KLHL8, RIOX2, CANX, PTPN4, HYOU1, DCAF17, SNX19, XPOT, TPO, TSHR, RRM2B, ZFAND6,
HSP90B1, SARS1, KNSTRN, BMP8A, EBAG9, PDIA6, PRMT3, SLC26A4, ZBTB2, TBX22, RBBP9, CALCB, RAG2, CRYGN, RNF185, EIF2B2, SNX1, ZNF148, IMPACT, TRMT9B, GOLGA8M, TMED7, GOLGA8Q, CPQ, PAX8,
SDCCAG8, LAMTOR1, SLC33A1, MESD, GRK1, SLC26A7, ERFE, GOLGA8R, CLN5, CERT1, GOLGA8O, SACM1L, DNAJC3, NT5C3B, IARS1, TMEM50B, UMAD1, NUS1, AKT2, CDC27, IGFBPL1, STX12, TBL1XR1, TCTN3, TBCE,
PIK3CB, SCUBE3, RGS16, PEF1, SGMS1, PTPN9, FAM53A, BMP8B, FICD, ELAC1, DGKI, TEX2, SPRING1, SLC25A29, CYP20A1, ZFAND1, THAP5, PDIK1L, SIL1, SEPHS1, TXNDC15, YIPF1, OGFOD3, U2AF1L4, CALCA,
EGR2, TDRD9, TRIB3, TCERG1L, ZNF620, LPCAT2, IFTAP, DTD1, DCAF4, CRELD2, DNAJC1, POLI, HSPA5, EIPR1, ZNF770, SMAD9, FAM86C1P, REEP5, ZNF791, KCNAB1, LRP8, VEZT, APMAP, DMRT3, CCDC163,
PDIA4, ZNF85, ST3GAL1, CDR2, GTF2A1, DTWD2, ZNF804B, S100A5, OR2A42, UNC50, PPP6R3, TCEA1, ZNF254, SALL4, SPRED1, PKNOX1, MPPE1, TMEM123, LYRM2, ID4, CALR, CTSB, KDM1B, MINDY1, PIK3C2A,
UST, DDIT3, ZNF680, PAPOLG, COMMD7, NR1D2, TCFL5, HOOK3, BCOR, CRYBG3, KLHL27, ZMAT4, CCDC91, RCBTB1, PRTG, RALGAPB, DCTD, ZNF808, SHISA2, VEGFA, OR2A1, RCBTB2, CPD, STAG2, BCL2,
C6orf89, TMEM184C, PUM2, PIBF1, FBXL17, HLCS, ZDHHC2, SERGEF, UTP14C, COL23A1, MGAT4C, C11orf65, SCFD1, ALG11, IPO7, TNFRSF11B, PIGK, ULBP3, SENP8, POLK, PLPP3, B3GNT9, ACAD8, SMYD3, WDR25,
DDX31, INPP5J, RNF13, ZFAND3, AP3D1, ZNF605, SLC30A5, RAB43, HHAT, NSD1, SDAD1, CREB3L2, TXNRD3, MLST8, DNAJB9, APLP2, SORCS1, TMED4, FKTN, KRIT1, BTBD7, C1QL4, MMGT1, PIGO, XIAP,
FAM167A, GOLGA8S, SLC39A11, GOLGA8B, EXOC6, ST6GALNAC3, SNTB1, CRABP1, SDC2, BCAP29, CFAP97, ZNF486, CCDC87, PRUNE1, FOXE1, NFXL1, FPGT, SLC5A8, SGK3, RPN1, CCPG1, TRIP4, ZMYND11, DLG1, ERLIN2,
ARB2A, IREB2, HHIPL2, RNF144B, UFL1, TMEM14B, DIO2, PPFIA1, HSD17B12, LARP1, KMT5B, COPZ1, COPB1, GNAS, ARFGEF2, PCMTD1, ZNF277, TMEM245, PXK, XPA, PDE8B, MAPK8, PPP1R13B, LMAN2, SNX13,
SYT14, VEGFC, ITGB3, ATF2, PPIB, MRPS14, RAB11B, GLIS3, IFT25, URB1-DT, ZNF24, GOLGA8IP, ATP6AP2, SRBD1, TMEM38B, SMAD2, STX17, AFF1, FBXL3, LIN7C, ZNF709, LRIG3, TCF20, BAG5, CNTN6,
HSDL1, GPR107, ZFAND2B, TMEM64, C8orf48, GTF2H1, UPF3A, THAP9, KATNAL2, FBXW8, LURAP1, ZBED2, PABPC1L, PFKFB2, ST7, NT5C2, ALG5, ZNF260, ST7L, ZZZ3, GOLGA8T, ZNF468, NEU1, ANKS6, ABHD12,
ID3, GNA14, ARHGAP5, ODR4, PPP1R10, RSRC1, ZNF506, ZNG1B, TMED2, FRAS1, S100A13, C9orf163, RIC8B, NOMO3, SEC23B, CISD2, SWI5, CUTA, TCTA, FOCAD, CDK2AP2, ZC3H14, SOS2, LIPG, TPMT,
LCN12, FBXL4, WSCD2, PPIL2, ZNF76, NRL, RAPGEF2, SLC12A8, XRRA1, STT3A, ATP9B, TRMO, CAAP1, GOLGA8K, ST6GAL2, LRMDA, FBXO16, EPM2AIP1, COG6, COG5, IVD, MAGI1, DAP, NF1, PPIL4,
PIAS2, IPCEF1, TRAM1, ZNF772, LAMTOR3, ZNF250, XPO5, RAG1, ZNF507, DIO1, YTHDF1, CCNC, DHX29, DDOST, PLVAP, SLC39A10, ALG12, CDC73, GLT8D1, DPH6, ALG2, TRIP11, UTRN, C16orf89, CNOT7,
TMEM167B, ZBTB41, MRPL43, SEC11A, AFAP1L2, SLC25A26, ERLEC1, DHRSX, ATRIP, ZNF737, SLC17A5, BBS12, CMTM4, PRDX1, ZNF664, FAM185A, IYD, ZNG1A, EIF4G3, CHMP1B, STAM2, LINC01465, TSPAN31, TRDMT1, EIF2A,
ZNF790, MANF, PGAP3, ATE1, ISM1, RABGAP1, MT1F, ZNF253, N4BP2L2, SSU72, ZNF461, PRPSAP1, LETMD1, SLC35A5, TRIM44, WBP1L, GOLGA8N, OCIAD1, SNX5, PRKX, GTF2H2, AARS1, ADCY9, FBXO10, USP54,
RANBP17, SNTB2, RPS6KA6, WBP1, PHF20L1, TMEM9B, ZNF639, CAPN7, MRPS27, PRR23D1, GTF2I, CARS1, RGS17, SUDS3, URI1, ZDHHC4, LYRM9, P3H4, ARL1, SLC20A2, POLR1B, EEF1AKMT2, MROH1, RGL3, CTBP2,
LHPP, SYTL3, ZNF429, SPATA20, PLEKHG4B, SETX, CCDC7, TRMT10A, ERCC6, RBMS3, STX5, RTF1, ENPP5, ATF6, STXBP3, MATN2, PKHD1L1, MEGF9, HIVEP3, SLC35B1, EFCAB13, LRBA, PARN, ACVR1, DEPTOR,
PIGB, MBTPS1, CEP20, FNDC3A, CLCC1, TLE6, LYSMD3, PBX4, ZHX1, COL9A3, PRAG1, RCHY1, TATDN1, FSCN2, SP7, TRAPPC3, RABL3, TBCEL, GOLGA8A, G6PC3, ALG14, FBXO4, ZNF555, TAOK1, RPF2,
WDR41, MAPKAP1, MTERF4, TOMM20, CPLANE1, N4BP2, HDAC8, ELMO1, SRRD, SMIM19, CARF, C16orf46, CNTN5, SPECC1L, ZNF268, DMAC2L, ZNG1E, LMAN1, RNF214, CRELD1, ATG13, GTF2IRD1, MPPED2, TBC1D5, ATG10,
GFPT1, ABRAXAS2, DNAH14, ZNF676, CPLANE2, FZD1, ZNF10, ARG2, YIPF6, MBIP, GCSH, ZSCAN30, APBB2, ERP44, KCNIP3, DRC11, PLXNA3, CLOCK, TEX261, LDHAL6A, WASHC5, ARMCX5, CSGALNACT1, SRFBP1, ZNF493,
UNC5C, OR2T8, SLC48A1, LIN54, TMEM233, AREL1, MAN2B2, DYM, THAP6, TMEM209, ZNF37A, FRMD4B, GAPVD1, PHKB, SND1, FAM186B, ZNF226, ATP6V0E1, SPG21, ZC3H12C, BMPR1A, SERINC4, RTN4RL2, YME1L1, INTS10,
RALGAPA2, CISH, CCNY, ZFP30, DNASE2, MRPS11, PDE10A, HDHD2, LARP4B, WDSUB1, MTCL2, USP49, NSUN4, BMP7, MCIDAS, TSTD2, KCNJ16, KLHL3, TRIM58, ARID4B, LIPT1, VAPB, RGPD8, RANBP2, KIT,
SLC25A38, MYO9A, TVP23B, SRP19, AP5S1, ARMCX2, ERI3, RNF14, ZNF714, CROT, GOLGA8H, NT5DC1, GMPR2, CYTH2, HHEX, RGS8, TYW2, APH1B, RNF187, CLIP4, LRRIQ3, MARVELD2, RAPH1, NUP210L, ELMOD2,
PKNOX2, ATP6V1E2, ALG10B, NALF2, ESM1, PRR23D2, FAM120AOS, EFR3A, ANAPC13, ZNF585B, DNAJC28, RGP1, NEK4, UBE3B, FKBP2, NKX2-1, SNX4, ZNF132, COMMD10, TDRD6, GOLM2, POLR2J2, PDP2, GLCCI1, ZNF682,
DCAF1, BRICD5, AP3S2, SLC5A3, SPATA31H1, TSEN15, UBXN2B, GANAB, KCTD8, STK32A, GALNT18, DCPH1, SLC35F5, PDE1A, CLIP1, ZNF717, POT1, VWDE, DAD1, C1ORF134, MACF1, ENTREP1, CARNMT1, FER, BORCS7,
GPHN, SLC6A3, C2orf15, TADA2A, PLA2R1, ZC3H8, EDA, ZNF33B, SEMA3D, ZNF433, COPA, GRID1, LRP5L, NFIA, ZNF573, SFTA3, LZTFL1, CNTN4, PRSS50, TMEM147, NRG1, XPNPEP3, ERCC6L2, ZFP62, ZNF621,
IFT70A, PURA, MLH3, GRIN2C, BOD1, AMBRA1, NSRP1, NUP93, MAP3K2, OSTC, PARP8, TTC27, PLEKHH1, FNIP1, ZMYM4, GET3, SVIP, GPR83, KIF27, SRP68, WDR20, NR6A1, PER3, AP1S3, SERP1,
HRK, PLEKHD1, METTL23, SLC11A2, NCKAP1, ADGRG1, NTRK2, MIGA1, SSC4D, ZYG11A, SMIM7, PUS7, IQCK, BEX2, LAMP1, PGF, ABTB3, GDF9, ZNF396, ZFHX3, RNF180, FHIT, TRIQK, PIGM, TTC19,
OR2W3, RAB2A, EPB41L5, TMEM80, PLEKHM3, AGBL5, ARSG, PTPRM, MYO1H, WBP2NL, BEND7, RPN2, EEF2KMT, PRPF18, KCNQ1, SPMIP8, KDM4B, ATL2, SLC43A3, MIB1, FARP1, PTCD2, TECTB, ASAH1, POLR3F,
FBLN7, ZNF844, ALDH9A1, SLC24A1, KIAA1614, SLC35F6, NDUFAF6, SAMD12, FMC1-LUC7L2, ABHD10, IQCH, B9D1, KIAA0319L, DNAAF4, IL15, LCLAT1, DOCK3, ZNF780B, FDX2, CD164, CYP27B1, FAM174B, ZNF644, DUS4L, SLCO2A1,
TMEM215, ZNF880, CNMD, WDR48, GOLGA5, EFCAB11, CYB5D1, RNF121, MRTFB, TGDS, SENP6, ZNF93, ZNF197, METTL2B, UBE3A, MRPS6, FNDC3B, SORD, LRRC42, RMND1, NARS2, SBNO1, NPNT, ERCC2, SPATA7,
CLASP1, RAPGEF6, MISO1, ZNF626, MAT2A, TASP1, SBF1, MED29, RMDN1, PDSS2, TMBIM4, SLC66A1LP, ACRBP, TMEM105, SDHAF3, HACL2, PPP1R21, ZFYVE1, GXYLT1, MAP4K3, FBXO25, ZNF727, SPMIP2, ZNF19, ANKEF1,
TMEM230, MTR, LMLN, LRRCC1, APOOL, KICS2, IFT140, ERMP1, MTRNR2L4, CDON, IFT70B, FBXO7, CYRIA, SRP72, ZNF561-AS1, AK9, ATF5, ATAD3C, FAM199X, ZNF274, CFAP68, PNPT1, KCNA2, KATNIP, INHBE,
SCPEP1, FCF1, SEL1L, ARL13B, GINM1, QPCTL, TMEM107, TMT1A, TMEM18, FBXO36, TRAF6, SLIT1, ZFPL1, ZBTB20, NAV2, STMP1, KLHDC10, RSPH3, ERICH2, RBM46, FAM76A, UGGT2, TTC34, TLK1, DERL2,
SYS1, MYO10, ZSCAN5A, TVP23C-CDRT4, CTAGE8, PPIL6, RAPGEF3, HSPA13, PIWIL1, EFCAB6, CDC14B, DNAL4, MAN1A2, SBF2, RSF1, SPCS2, C9orf43, NID2, GOLGA4, AAGAB, LRRC37A3, SECISBP2, TSGA10, POMGNT1, LONP2,
ZNF569, GAS8-AS1, MLNR, TMEM185B, LEKR1, LRRC7, FNDC1, CCDC110, PXMP4, SAMD15, CDKAL1, FBF1, GMEB2, TIMM9, ERMAP, CITED1, GTF3C4, ZNF606, DNAJC24, RAB36, CAMKMT, CREBRF, ZNF630, UFM1, PEX14,
MLLT10, ZNF438, GTF2F1, ARL4D, DZANK1, CFAP36, WDR7, TMEM205, DNAL1, SCYL1, HOOK2, CADM1, GTF2H2C, MNAT1, FLT1, TNPO1, ARHGAP6, PCDHA13, TMEM132B, PLOD2, C4orf36, TCF25, TRIM68, SCAMP1, NDFIP1,
DPY19L4, MTMR7, EPOR, GTPBP8, RSBN1L, SKIC8, WDR17, MAPK9, KLHL14, PSMG1, PAN2, RSPRY1, CNIH3, MRPL40, TEKT4, WDR5B, NUPR1, APOLD1, TRAPPC13, ESAM, TMEM232, TMEM39A, ADM2, ITPR1, IFT27,
TM9SF1, MCRS1, CUX1, EXOC2, ADGRA3, CCDC13, ZNG1F, AAK1, HES1, CCNI, KANSL1, PLA2G12A, GPR61, FGFRL1, NAA35, TMEM33, PCGF1, CAMTA1, CCDC126, FARS2, HEG1, ARHGEF12, PPM1L, TTC12, GFRA2,
NCOA6, IFNAR1, STT3B, MCUR1, BBS9, CPNE3, TRAPPC12, TTC17, TVP23C, IFT74, ATXN10, MCFD2, CHCHD5, TRAK2, SORBS2, STX8, DPY30, CCDC71, LMF1, MIOX, BBX, TBCCD1, GPR108, ADGRF3, GLB1,
RCOR3, OCA2, CLBA1, BBS1, PKP4, OR2A7, PARM1, METTL14, ZFYVE9, CTAGE15, ZNF432, LCA5L, CENPS, IMMP2L, SLC30A6, CEBPZOS, HERPUD1, TMEM222, DUSP15, ZNF614, EPB41L4A, IPO11, FAM231D, NR3C2, CFAP96,
H2AC15, NUDT3, KIAA1671, RND2, NOMO1, RXYLT1, FREM2, SDF2L1, ULBP1, ZNF528, DTNB, PIH1D2, TRIM37, TMEM178B, ARL16, ZNF582, KIF9, TMEM128, CHRFAM7A, DOCK1, IQCC, WDR72, SSR3, KLHL24, SLC30A2,
CDH16, SRGAP1, TRIM2, CGRRF1, FAM218A, RAP1GAP, WDR93, ST7-OT4, USP16, MAP2K5, CHMP2B, HSD17B4, CCDC90B, ZNF544, RELL1, OLA1, ZNF487, LRP1B, PRPS1, ANXA7, SAE1, TMEM192, ZBED3, PRKCI, EPHB1,
B4GALT1, TBCK, MAPDA, NPM2, BLOC1S6, PLCB4, G3BP2, USP8, TCTN1, TEX9, IFT54, SNX25, LONRF3, MAP9, TM2D1, QRICH2, CCDC30, IRAK1BP1, CRCP, GRIK5, INTS12, CPAP, MEI4, SPTLC1, FRMPD3,
EPPIN, SPMIP5, SEC63, RHOT1, ZNF540, PIGH, ITFG1, DLG2, MMP15, KCNK13, RBM23, SEC62, POR, MTNAP1, SPCS3, ZMYM2, ADO, NEK11, SNX24, PPARD, NRDE2, TSNAX, RAB5A, BRD2, OCLN,
ZNF875, PCDHGA8, ALKBH8, ZNF81, ATP6V1H, TRPM7, SAV1, FCHO2, SPIRE1, IRS4, IFT22, TRAPPC9, ZBTB8A, TOGARAM1, THNSL2, CPVL, DCAF10, JMY, AFF4, PHF3, TMF1, NDUFB2, CXorf58, TDRP, TIAM2,
NKAPD1, TMEM106B, LPGAT1, KRT7, ATP8A1, AKR1E2, LMBRD2, UBE2O, ATP6V1G2-DDX39B, CCDC122, EPRS1, ESYT3, ST3GAL5, SPA17, PPP2R5E, MSH3, TSSK3, ZBTB25, NF2, KIN, PNRC2, NOL7, ZNF627, CEP70, ASGR1,
KCNJ15, ZNF527, KAT8, CCDC28A, ZNF155, TBC1D13, ZNF667, KIAA0825, TMEM87A, CERS4, GIGYF2, ARHGEF35, ZNF678, GOPC, C7orf25, XRCC5, DALRD3, VAC14, PSMC4, WDR86, STXBP5L, UBE2Z, ZNF778, SMAD4, FHDC1,
IFT43, FBXL2, COG8, USP9X, PGBD3, ZMAT1, GPR180, TGFBRAP1, SSR1, MUC15, ZNF441, ZNF484, ABCB8, TIMM50, RGPD6, RPP38-DT, CLN3, FAM90A1, ZNF589, APH1A, TPCN1, PAK6-AS1, ATF1, ING5, MKRN2,
ERC1, CTAGE9, METTL15, ZNF773, BLTP3A, TNPO3, HBP1, KHDRBS2, PRPH2, LIX1, SLC4A11, GALNT9, HLTF, SHLD2, ZC3H6, KAT7, CCDC157, FAM47E, HEMK1, SCAPER, ATP6V1C1, IFT88, SH3RF1, PTPRJ, CDADC1,
TRAPPC6B, LTN1, RNPC3, SOCS7, SPG11, ABITRAM, PALS1, EFHC1, MLLT3, ATRAID, POMT2, DENND1A, IQUB, CITED2, WRNIP1, CCNB1IP1, INHBC, AHCY, RBM43, GABPA, COA4, ARID1B, STC1, CFAP251, HERC3,
HFE, SMIM11, DUOX1, ADK, LRP2, SQSTM1, TRIM61, VPS54, USP32, UBXN4, PPIL1, OXCT2, LONP1, ARHGAP35, TSTD1, GNL3L, RAB3GAP2, ZNF585A, GBA1, THUMPD3, NAP1L6P, FNBP1L, ASXL2, GAL3ST3, PAFAH1B2,
UBR1, TMEM169, GRIK2, SIK3, MRPS28, UCHL3, SS18, EXOC4, C16orf96, DRC3, CTAGE6, AGA, DEAF1, MT1X, NPHP4, KBTBD7, BDP1, MEPCE, CLIC3, PJA2, NEK8, SHPRH, MDH1B, ZNRF1, ARHGEF5,
GGPS1, ANKRD30B, ORC4, APPL1, CBX5, BTRC, FAF1, NPC2, ZNF862, DRC8, STK35, CENPBD1P, KAAG1, RAB29, ZNF112, LRIG2, OSBP, PUM1, ZNF90, EIF2AK3, TOB2, RTN3, MYLIP, METTL25B, DDX25,
CCDC158, DUOXA1, HRNR, SDSL, ADD3, NWD2, SARS2, RPRD2, RGS20, ZNF311, TPST2, TULP4, FBXO33, ASH1L, MTDH, TTC3, CCDC146, ZNF140, RASA1, SUMF2, NFX1, TMEFF1, CHD6, FAAH, RFFL,
F2RL3, MT1H, SLC39A9, UFSP2, KCNK2, LIMD1, AP3B1, RGPD3, ATRN, L3MBTL4, AKAP10, CATSPERE, ZSWIM7, KCNQ5, ARFGAP3, NIPAL3, NUCKS1, WDR31, ZNF14, MYG1, STAU1, KCTD10, BBOF1, DHRS7B, B3GAT1,
STKLD1, ZNF563, CFAP54, DNAJB14, ECRG4, CMSS1, NANOS1, PIGV, GATAD1, TOP1MT, MXI1, ZNF346, CCDC24, ARL17B, JADE1, ATP13A4, TMEM243, PATJ, VAMP4, GMPPB, LAYN, AIG1, ZNF251, ZNF814, STPG2,
ZNF891, BBS4, LIPI, LMBRD1, SNX2, LINC01545, CPSF2, ANKRD7, RPRD1A, PCNP, BHLHE41, KLHDC7B, CNOT4, ANKRD28, DIS3L2, MRPS23, CTAGE4, CHD4, GTPBP2, ERGIC3, SNTA1, MLH1, ZNF619, BUD23, IER3IP1,
PRSS45P, ZNF17, FAM161A, FHIP1A, ARMC10, SUCO, SFMBT2, BUD31, SMPD4, SPAG9, SLC5A7, PRRC1, ATP13A3, MTHFD2L, SNURF, HOMER3, RAB6A, TANGO2, ARFGEF1, ZBTB5, DOCK8-AS1, ARK2C, LRRC2, KCTD2, ENPP1,
NDUFC2, ZNF154, ZMYND12, WARS1, DUSP14, KRABD5, DOCK9, ANKRD42, ADNP2, LRRC58, ABCA2, PATZ1, GALK2, GLB1L2, CYB5R5, ZC3H7B, XTBD1, NBPF3, COPRS, RNF212, TIGD7, SRPRA, IPO5, P4HTM, CERS6,
GRIK4, MED13, ERCC8, MVB12A, HSD17B8, C8orf44-SGK3, ZNF28, RPE, SUCNR1, TMEM161A, GPATCH2, RPS6KA2, ITSN2, AIFM2, TOPORS, UBN2, ZNF407, THNSL1, PRKCQ, FAM169A, NBAS, PLAAT1, ATP6AP1, DNAJC13, NIPA1,
SREK1, TMEM41B, CLDN16, ZNF625, OR2A4, CFAP53, ANKAR, PCLO, SCGB2B2, HGH1, PRSS16, RAD50, SELENOK, ZBTB7C, PNPLA4, NHLRC2, STMN3, NOXRED1, STIM1, SLC25A21-AS1, SLC5A5, UBE2Q2, RWDD2A, WASHC2A, SCAND3,
SASH1, ZSCAN12, NICN1, KCNJ13, TUBGCP5, MRPL17, RNF20, KIAA1217, KYAT3, PEMT, MSANTD2, NUP62CL, PYGO1, EMC2, EIF5, TMED10, LMBR1, KLRG2, TYW1, TMCO4, KHDC1, NECTIN3, TENM3, ERO1B, FAM234B,
SPG7, NTAQ1, ANKRD54, C11orf58, FAM3C, ETV4, MORN2, FAM13A, ABHD14A, TNN, SGCD, ARL8B, QTMAN, COL4A3, ZNF578, RAD17, ANKRD27, PHOSPHO2, MIPOL1, ZNF607, PNPO, USO1, MORN1, CLCNKA, FAM120B,
UBA5, FAM181A, EPHX4, ZNF175, ZNF221, ABCA3, RBSN, LRRC4C, KCNJ1, UNC119B, PPFIBP2, HTT, SHTN1, PPP1R42, PDS5A, STOML1, DESI2, ARSK, RREB1, ECD, GTF3C1, CLCNKB, CTNNAL1, LRRN3, HEBP1,
HDAC4, SLC7A11, DAPK2, TP53BP1, STARD13, EMD, DUOX2, ZNF182, MOK, PFDN5, TRPC6, NMRK1, GVQW1, ARVCF, SRR, DHX40, SLC35E2A, TRIM39, RBM27, TEX264, CCSER2, ZNF677, PEX3, TXNDC11, RUSF1,
TOR1AIP1, CRY1, ADAM10, TK2, RBM11, NOC3L, CEP290, HESX1, KLHL11, SCN4A, ARHGAP29, PCDHGA7, LIAT1, ZNF329, MSANTD4, ITFG2, MAP2K4, TM6SF1, NPM1, LGI3, HIPK1, TTC8, POLR2J3, SYCE3, PCM1,
PRMT9, CYBRD1, RNLS, ACSF2, NKX6-1, SH2D4B, SMAD6, PLS3, DCDC2, SCN3B, ZFP14, HSBP1, GPALPP1, MED13L, TMEM234, EMC7, ARMCX4, BBS5, CABLES1, ZC2HC1C, ZNF571, PTPN21, CSNK1G1, ECPAS, MROH8,
PPIE, IRS1, MFSD6, EXOC3L2, COQ4, VPS11, HEXA, PIGP, DIS3L, SNRPN, ADSS2, KLHL36, RTP3, NEBL, PDGFRL, RUFY3, CHRAC1, ZNF879, AKAP3, SETD4, SETD6, NOAZFP, NDUFA5, AIF1L, ITGAV,
ZNF300, ZNF568, ATP1A1, PREPL, PTPRA, LCOR, ANKRD18A, DCAKD, STK33, ZNF490, SPTLC3, ARMC6, ZNF766, COL4A4, ZNF347, IFT52, JMJD8, SPATA6, CHRNB1, RNF11, NELFE, FAM86B2, ACBD7, ETFRF1, RIMOC1,
LRRC75B, GOSR1, FBXL5, SUMF1, DNAJC10, PDF, CFAP46, ZBED11, SENP2, THADA, NAA20, PRX, BSPRY, ITGA9, CD320, PBRM1, CRK, ZNF43, PHACTR2, ZNF546, PMS2, CREBL2, LARS1, C20orf144, CYB5D2,
ZNF420, AKIP1, ADGRL2, PACRGL, MLEC, PEX2, DPCD, ATP6V1A, ARHGAP31, ALKAL1, CHCHD6, USP41P, FAM187A, COL8A1, NOMO2, METTL2A, BRAF, ATOH8, MYO3B, TASOR2, GOLGB1, OSCP1, ZNF280B, MAP2, LMAN2L,
SLC44A1, KLHDC2, NPRL3, ASAH2, ZFP1, SHE, ANKIB1, ANKRD11, TRIM66, TMEM42, C19orf48P, DRC4, ZDHHC5, ARHGEF19, UBE3D, ZNF229, CYP26B1, FAM227A, NMB, ARRDC3, MED17, MANBA, DNAJC25-GNG10, DYNC1LI2, UBE2W,
PAFAH2, RMND5B, HM13, RERE, CYP7B1, RNF25, TRIB1, GDAP1, PRORP, GSTCD, FAN1, MON1B, KDR, MPV17, PRDM11, NIPSNAP2, EBF2, PRDM16, ID2, SPX, ZBED6, IDE, SFXN4, ATG5, NHLRC3,
ZC3HAV1L, ITCH, ARL5A, DNAAF19, MON2, BFSP1, INPP5K, ZNF616, DENND6A, MAFB, PPP5D1P, LRTOMT, TM9SF2, XPO7, PRPF40B, PMF1, KDM6A, LENEP, POLR2C, MAN1B1, CHST15, KRABD2, SLC25A42, PRKCSH, EBF4,
RAB18, RWDD4, CEBPG, BEX5, IP6K3, BRCA1, AFG1L, SYNCRIP, RFX8, RETREG2, ZNF319, TMEM68, PFDN1, VN1R1, PEX13, FANK1, ANOS1, HINFP, C5orf24, PPP1R14C, MBD6, RHBDD1, PBX3, RBM41, STRAP,
FKBPL, ZNF599, ZFAND2A, SLC41A1, ALCAM, FBXL9P, ZNF419, DNAJC14, MDS2, ENOPH1, ANKS1B, TRMT11, ZNF391, COLEC10, CDKL2, HS2ST1, SPATA17, MIS12, FAHD2A, DNTT, UCK1, ZNF208, PBXIP1, RPL7L1, GPAA1,
EIF3L, NUP58, SDE2, ZHX3, RHBDD2, C8orf33, ASF1A, PPP4R3B, TDRD3, PTPRQ, ARF1, CCDC170, CUBN, CFAP210, HK1, SLC38A7, MPV17L2, SLC7A2, PARD6G, LRRC2-AS1, TMEM260, CHM, BEX4, BCAS2, CHST1,
CCDC191, TMC3, ZNG1C, LIPJ, LYRM4, C1orf56, OR10AD1, TMSB15A, QRFPR, EARS2, FTCDNL1, TNKS2, SNX11, LY6S-AS1, MROH7, HFM1, ASMTL, ZNF304, LARP6, RING1, PARP11, GCNT1, SHANK2, FOXJ3, ZNF248,
FLRT1, ALG8, DLL3, PCDH8, ZNF264, KLHDC1, ARMCX3, GGTLC1, ATOSA, RFX4, RRAGB, CATIP, NUP43, UBE4B, KLHDC9, PTP4A2, OBSCN-AS1, CCDC121, FBXO30, CPAMD8, TENM4, PLA2G6, SYVN1, MFN2, AP4S1,
TDRKH, PUS7L, TSPEAR, CLUL1, QNG1, SEC61A1, MID2, PCIF1, HSD17B3, GABRB3, FIS1, ZFP36L2, IFT56, WDR87, CDK10, LINC01560, TMEM115, ZNF570, CIMAP3, DNAI7, CMC4, NPFFR2, HSPA9, MAN1C1, ITGA2B,
MAGI3, LOH12CR2, PGP, BNIP1, FBXW4, PDE6B, NARS1, USP51, MRPS30, ANKRA2, C14orf93, IGSF1, MYL4, PDIA3, BLZF1, ST6GALNAC2, CERS2, DPP8, DUSP22, CUX2, AGAP1, CCDC50, EPG5, PSPN, DNAH10OS,
SCAMP3, THYN1, PEBP4, UPK3BL1, UBTF, TMEM231, CDC50A, YAP1, SNAI1, MROH2A, DCTN6, USP40, ARCN1, NFRKB, EHMT1, CBR4, FAIM, RNMT, INVS, COA8, IPO4, NATD1, WDR73, YY1, PPCS,
ING4, FAF2, CLIC2, MED8, LHCGR, TMEM17, SAXO2, AAMP, STOX2, CIART, GSK3B, GCFC2, ZNF383, TAF6L, ZNF34, SPEF2, RAB22A, KLHL9, METTL9, MT1G, YARS1, SUMO1, HACD3, M1AP, SP4,
TRIT1, TMED1, DYNC2I2, MOCS2, ZNF536, RFT1, CNDP2, NME7, RGPD4, WAC, STK25, UBR2, IQCE, ZBTB22, C9orf153, ZNF804A, IFT80, POM121C, MED22, BLTP2, HOMER1, ZSCAN23, UBAC2, CCDC9B, TBL2,
UBXN11, TCF7L1, ZNF430, MRPL3, ATMIN, ZNF691, C22orf39, ARID2, TM2D3, HAP1, CATSPERG, PPARGC1A, G6PD, BRWD1, CRYBB2, SIAE, METTL4, ANKMY2, FAM204A, DDX19B, YAF2, ZNF70, IPO8, MSH2, SCUBE1,
WDR59, HPS4, SYNGR4, AZI2, GOLGA8F, SNX22, DPP6, ATP9A, ZNF134, RUNDC1, CORO6, BTBD8, NOL10, ZBTB26, WDR83OS, VGLL4, TARS1, GEMIN8, GRAMD2A, LINGO2, WASF3, LINC02897, OVCH1, TOR1A, ZNF596,
ARMC2, CARNS1, ZIK1, API5, CPEB3, RRAGD, FAM227B, ZNF214, ZNF181, ALDH7A1, TRAM1L1, GATC, EFCAB14, B3GALNT1, TBCD, TWF1, ATG101, CFAP47

Low expression (526):
CXCR5, NUDT2, ARSI, SAA2, SAC3D1, CSNK1A1L, RSPO1, TOGARAM2, SPTBN2, ETV3L, MYO1A, TEX29, PLEKHF1, COL7A1, COX6B2, TNNI2, GUCY2C, NHLH1, LDHAL6B, SDK1, RIN1, TUBB4A, ABTB2, MRPL16, EEPD1,
MSC, TTYH1, TRHDE, PPARGC1B, CDK5R1, TUBB2A, H2AC20, P2RX6, HSD17B13, TUBB2B, PKP2, CASQ1, SLCO4A1, NOTUM, CAMK2A, PDLIM2, HSPB9, SLC7A4, VWA3B, GCKR, SP5, MIR9-1HG, TEDC2, SELENOO, NEURL1,
IL6R, TPSD1, TKTL1, SPON2, AJM1, EMILIN1, PFKFB3, DDX3Y, LDLR, PSD, DACH1, MIDN, CXCL6, KLF16, RAMP1, SAPCD1, IFITM10, SYN1, PGAM4, KCNH2, NPC1L1, ADAD2, UNC13D, RPS4Y1, EDAR,
CPA4, DPYSL4, TPSAB1, TICAM2, H2AX, KCNA6, PCBP3, COQ8A, LGALS9B, SCD, SEC14L5, CEND1, PTH2R, PLG, SLC2A5, MGAT2, HDC, ELOVL3, SLC8A3, OPTN, PIAS4, MTRNR2L9, RAB3C, MTRNR2L8, AQP3,
ADAT3, EIF1AY, CPNE9, GDNF, PODNL1, SLC12A3, H2AB2, TOX3, FAM178B, B4GALNT4, CLEC11A, COL19A1, CRACD, WNT16, TMEM121B, NXF3, USP9Y, ATP1A4, RDH16, SPSB4, SIRPA, SSBP3-AS1, CLDN10, CKLF-CMTM1, RPLP1,
TNFRSF13C, KDM5D, CGREF1, IFFO1, MYPOP, RGS13, ZCCHC18, RBM38, CEACAM7, FAT3, C12orf75, TMPRSS5, TOMM7, GFI1B, PRDM8, UTY, CHST13, EHBP1L1, ADCY10, HPR, APOB, BBC3, PET100, CSTA, MAMLD1,
PCSK9, THEM5, CATSPERQ, CAPN3, FAM209A, ADH4, SLC45A3, KLHL25, CXCL1, GRIA3, RGS7, CCDC88B, SEMA7A, YPEL3, CDHR5, IL4I1, PTGFR, DQX1, FAM151A, BOLA2, NLGN4Y, HAMP, DLGAP3, CERS3, HSD17B2,
CLCA2, MUC12, S100A10, CLEC4G, ACAP3, MYO16, MS4A8, MTRNR2L12, PLAAT5, NICOL1, POMC, ZNF469, MYO18A, PSMD4, CNEP1R1, CDHR1, NLRP6, MTRNR2L1, SLC46A2, CATSPER1, IRGM, HSPA6, RHD, H2AB3, TF,
PIM3, CCDC85B, SLC8B1, OXER1, RDH5, TMEM158, LRRC3, RCN3, JAKMIP2, RHCG, LCNL1, G0S2, LAMB3, HAL, ARID5A, ABCB5, ADCY5, MMP23B, PPM1N, ACOT7, NOXO1, PPP1R14B, THPO, ALPK2, AMH,
SUN2, DOHH, PRR7, SSBP3, C10orf105, ROGDI, ADCY7, ARG1, IER5, HCST, IL12RB2, RPS23, H2AC19, LENG9, NOD2, PTGDR2, MID1IP1, TMEM70, CEBPD, C22orf15, ANKRD35, IDH2, BEND4, BCAS1, CA9,
NKD2, NUTM2F, TNNT1, AQP8, XCL2, MYO18B, CCDC69, NINJ2, TGM3, ADAMTS19, DCUN1D2, SULT1E1, SFTPA2, CYP27C1, SHD, WNT5B, BCL2L12, ARID5B, ZNF787, CAPN15, SPOCK3, GPR162, METTL26, MROH6, KLHL29,
IQSEC3, GPR68, MRPL41, TRPV3, PTGDS, H2AC18, KCNK6, ZNF688, FARP2, GPAT2, DRP2, NUDT1, NPAS4, CLIP2, RPL37, ELAVL4, PDGFRA, PTK6, CCL11, CDH15, SLC1A5, SLC23A1, C2CD4B, REX1BD, MKNK1,
LGALS9C, H2AJ, CALB2, LYL1, NTRK1, NOS1AP, EGFL8, SERPINI2, TAF7L, DEPDC7, SACK1E, CACYBP, PDZRN3, PPP1R3G, ZSWIM9, RRS1, DMBT1, RGS2, PRSS21, SSTR3, ALDOC, ERN2, UCN2, ADM5, NKD1,
REN, GBP2, AMHR2, GAL3ST1, ABCC5, MSH4, JPT1, PDCD5, SLC6A8, SLC19A3, SIGLEC6, CPNE7, PROCA1, RPS18, STMN2, ZFY, GGH, LGALS1, HDHD5, PLAGL1, MMP17, TNFSF9, GALNT8, TRPM2, SECTM1,
FREM1, KPTN, TMSB4X, RAP2C, EPOP, GCK, SH3BP2, CASP4, ANXA8L1, CCDC88C, LAGE3, KIAA0408, ABCB11, SPATA12, SLC51B, SEM1, ARRB1, CPTP, NACAD, MAB21L4, SPDEF, MAP2K2, STAC2, CADPS, NTAN1,
GUCA2A, VASH2, NAT8, BCL3, MYZAP, GALNT13, LSMEM1, BABAM1, REC8, MPPED1, RNASEH2C, DECR2, PRKAR2B, TMSB4Y, DACT2, BTG1, TRPV1, BAIAP3, PLD1, KCNK7, CDKN2D, LMAN1L, UMODL1-AS1, INSRR, SERPINF2,
PPT2, CHST12, SLC5A10, TBC1D8, STAP1, CSF1, PKMYT1, LAMA3, BRME1, EPHB3, GPA33, PDE4DIP, LSM7, MAFK, NTNG2, TRIM29, B4GALT5, MRAP2, POLE, ARL5C, SPATA46, SLC25A52, TMEM213, LGR5, OVGP1,
IL31RA, RAB44, PLIN2, FAM89B, CYP4F2, FAM222A, BAMBI, MUC13, UNC5CL, EIF5AL1, CEACAM4, FXYD7, KRT23, LSM6, SYT8, CD99, TMEM176A, KREMEN2, HSPA2, CFHR3, VENTX, SYNGR3, KCNJ9, HEATR9, DNM1,
TWIST2, TMEM92, L1CAM, MYO7A, OR5K2, PLAC8L1, RAB40AL, FUT6, DHDH, LRFN4, SUMO4, BLOC1S5-TXNDC5, ARHGAP4, MYLK3, GREM2, BTK, KBTBD12, SAMD1, DLK1, SESTD1, PCSK6, TAF10, AKR1B10, CDHR2, ABTB1,
ALOX12, TTC39C, SIRPB1, C19orf38, TMEM176B, RNF166, P2RX1, LYPD6, KRT10, LTC4S, COL24A1, DHRS9, GADL1, TAS1R1, MARCKS, SLC22A3, LEFTY1, VIPR2, HAGHL, SLC12A1, TRDN, ATP6V0C, HAPLN4, TFPI2, IL13,
EXOC3L4, NSG1, RPLP2, LUZP2, RNF122, ADAMTS8, XYLB, GUCD1, ARHGDIG, HPD, MSMB, WIF1, FAM194C, SUFU, INF2, TUBA4A, PDE6A, SCAND1, DHX58, MRPS12, GPC2, FXYD3, INAVA, PUSL1, PLPPR1,
HOXB2

Gene set: thyroid gland
A two-lobed endocrine gland found in all vertebrates, located in front of and on either side of the trachea in humans, and producing various hormones, such as triiodothyronine and calcitonin. (BRENDA Tissue and Enzyme Source Ontology, BTO_0001379)
